GOBP_POSITIVE_REGULATION_OF_FIBROBLAST_PROLIFERATION
Mus musculus, MSigDB 2026.2.Mm, GO biological process

positive regulation of fibroblast proliferation

Exact source: GO:0048146

Members (72):
- Abl1 (Abl proto-oncogene 1, non-receptor tyrosine kinase)
- Ager (advanced glycosylation end product-specific receptor)
- Agt (angiotensinogen)
- Anxa2 (annexin A2)
- Aqp1 (aquaporin 1)
- Bmi1 (Bmi1 proto-oncogene, polycomb ring finger)
- Btc (betacellulin, epidermal growth factor family member)
- Ccna2 (cyclin A2)
- Ccnb1 (cyclin B1)
- Cd74 (CD74 antigen (invariant polypeptide of major histocompatibility complex, class II antigen-associated))
- Cdc6 (cell division cycle 6)
- Cdk4 (cyclin dependent kinase 4)
- Cdk6 (cyclin dependent kinase 6)
- Cdkn1a (cyclin dependent kinase inhibitor 1A)
- Cripto (cripto, EGF-CFC family member)
- Ctc1 (CTS telomere maintenance complex component 1)
- Ddr2 (discoidin domain receptor family, member 2)
- Dhx9 (DExH-box helicase 9)
- Dicer1 (dicer 1, ribonuclease type III)
- E2f1 (E2F transcription factor 1)
- Egf (epidermal growth factor)
- Egfr (epidermal growth factor receptor)
- Ereg (epiregulin)
- Esr1 (estrogen receptor 1 (alpha))
- Fbln1 (fibulin 1)
- Fbrs (fibrosin)
- Fgf10 (fibroblast growth factor 10)
- Fn1 (fibronectin 1)
- Fndc3b (fibronectin type III domain containing 3B)
- Fntb (farnesyltransferase, CAAX box, beta)
- Fosl2 (fos-like antigen 2)
- Gas6 (growth arrest specific 6)
- Grk2 (G protein-coupled receptor kinase 2)
- Igf1 (insulin-like growth factor 1)
- Il13 (interleukin 13)
- Itgb3 (integrin beta 3)
- Jun (Jun proto-oncogene, AP-1 transcription factor subunit)
- Kmt2c (lysine (K)-specific methyltransferase 2C)
- Lig4 (ligase IV, DNA, ATP-dependent)
- Mif (macrophage migration inhibitory factor (glycosylation-inhibiting factor))
- Mir744 (microRNA 744)
- Mrtfa (myocardin related transcription factor A)
- Myb (Myb proto-oncogene, transcription factor)
- Myc (Myc proto-oncogene, bHLH transcription factor)
- Ngfr (nerve growth factor receptor (TNFR superfamily, member 16))
- Nras (Nras proto-oncogene, GTPase)
- Pdgfa (platelet derived growth factor, alpha)
- Pdgfb (platelet derived growth factor subunit B)
- Pdgfc (platelet-derived growth factor, C polypeptide)
- Pdgfd (platelet-derived growth factor, D polypeptide)
- Pdgfra (platelet derived growth factor receptor, alpha polypeptide)
- Pdgfrb (platelet derived growth factor receptor, beta polypeptide)
- Pla2g1b (phospholipase A2, group IB, pancreas)
- Pml (promyelocytic leukemia)
- Prkdc (protein kinase, DNA activated, catalytic polypeptide)
- Ptprz1 (protein tyrosine phosphatase receptor type Z, polypeptide 1)
- Rasa1 (RAS p21 protein activator 1)
- Rasgrf1 (RAS protein-specific guanine nucleotide-releasing factor 1)
- Rnaseh2b (ribonuclease H2, subunit B)
- Serpine1 (serine (or cysteine) peptidase inhibitor, clade E, member 1)
- Sirt6 (sirtuin 6)
- Sphk1 (sphingosine kinase 1)
- Tgfb1 (transforming growth factor, beta 1)
- Tgif1 (TGFB-induced factor homeobox 1)
- Uts2 (urotensin 2)
- Uts2r (urotensin 2 receptor)
- Wapl (WAPL cohesin release factor)
- Wnt1 (WNT family member 1)
- Wnt2 (WNT family member 2)
- Wnt5a (WNT family member 5A)
- Xrcc4 (X-ray repair complementing 4)
- Zmiz1 (zinc finger, MIZ-type containing 1)
